# serine-type exopeptidase activity

Organism: Macaca mulatta
Source: Gene Ontology annotations
Aspect: molecular function
Evidence codes: IEA electronic annotation

Catalysis of the hydrolysis of a peptide bond not more than three residues from the N- or C-terminus of a polypeptide chain by a catalytic mechanism that involves a catalytic triad consisting of a serine nucleophile that is activated by a proton relay involving an acidic residue (e.g. aspartate or glutamate) and a basic residue (usually histidine).

Genes annotated directly: enables, IEA (4):
DPP7, PRSS16, HPN, PRCP

Further genes annotated to more specific terms (7):
- CTSA (cathepsin A)
- DPP4 (dipeptidyl peptidase 4)
- SCPEP1 (serine carboxypeptidase 1)
- TPP2 (tripeptidyl peptidase 2)
- ACE (angiotensin I converting enzyme)
- TPP1 (tripeptidyl peptidase 1)
- CPVL (carboxypeptidase vitellogenic like)

Identifier: GO:0070008
Parent terms: is a serine-type peptidase activity; is a exopeptidase activity
Child terms with annotated genes: serine-type carboxypeptidase activity (4); tripeptidyl-peptidase activity (4)
